microRNA set: PFN1
Species: Homo sapiens
Database: miEAA, NPInter mature

microRNAs (49):
- hsa-miR-1271-5p
- hsa-miR-149-3p
- hsa-miR-15a-3p
- hsa-miR-15b-3p
- hsa-miR-16-1-3p
- hsa-miR-182-3p
- hsa-miR-186-3p
- hsa-miR-193b-3p
- hsa-miR-195-3p
- hsa-miR-19a-3p
- hsa-miR-19b-1-5p
- hsa-miR-2115-3p
- hsa-miR-224-3p
- hsa-miR-29b-2-5p
- hsa-miR-30b-3p
- hsa-miR-3115
- hsa-miR-3150a-3p
- hsa-miR-3163
- hsa-miR-3175
- hsa-miR-3179
- hsa-miR-3201
- hsa-miR-3202
- hsa-miR-320a-3p
- hsa-miR-320b
- hsa-miR-320c
- hsa-miR-320d
- hsa-miR-325
- hsa-miR-328-3p
- hsa-miR-342-3p
- hsa-miR-361-3p
- hsa-miR-411-3p
- hsa-miR-424-3p
- hsa-miR-4271
- hsa-miR-4278
- hsa-miR-491-3p
- hsa-miR-497-3p
- hsa-miR-518a-3p
- hsa-miR-522-3p
- hsa-miR-527
- hsa-miR-548d-3p
- hsa-miR-561-3p
- hsa-miR-599
- hsa-miR-602
- hsa-miR-766-3p
- hsa-miR-885-3p
- hsa-miR-936
- hsa-miR-939-5p
- hsa-miR-941
- hsa-miR-96-3p
